ZNF518A (zinc finger protein 518A)
Homo sapiens, ChEA3, GTEx co-expression library

Content: the 300 genes whose expression follows the factor's most closely across GTEx samples

Co-expressed genes (300):
POLI, DMTF1, RBM5, LENG8, WDR27, PAN2, CCDC191, TTC14, POLR1HASP, RBM39, DDX17, STK36, BRD2, POGZ, SRSF6, CCNT2, PNN, U2SURP, HNRNPA2B1, AHSA2P, TTC17, INTS3, HNRNPH1, NKTR, ZMAT1,
HNRNPA3, CEP192, ZRANB2, SRSF11, ALG13, THOC1, ACIN1, USP40, HEMK1, TASOR, SECISBP2, SRSF5, STX16, CDK13, ZNF19, PABPN1, CDK5RAP3, TIA1, CCDC14, ZNF638, MDC1, METTL3, RBM25, CEP43, SREK1,
CEP290, WDR90, APBB3, SZT2, SF3B1, PLA2G6, RBM26, EFHC1, ZNF226, SH2B1, PRPF3, ZNF736, THUMPD3-AS1, IFT140, CEP162, TTLL3, LINC00174, SF1, UVSSA, SETDB2, CEP95, GOLGA8B, SFPQ, SPPL2B, GIGYF1,
S100PBP, SENP6, PSMA3-AS1, CEP164, TRIM66, ZNF300, TSC2, SETD4, ZNF577, EP400, ZNF334, ZNF606, PPWD1, SIN3B, OFD1, RBM6, ZNF599, PNISR, CPSF7, ZMYM2, TBX22, SRRM2, WDR73, TMEM198B, WDR6,
UBN2, MOV10, ADNP, CARF, PMS1, GPKOW, ZNF789, CCDC57, HDAC6, SETX, IFT172, KMT5B, PILRB, MSANTD2, CPSF6, PAXBP1, CLBA1, GOLGA8A, TMEM147-AS1, ZNF236, STK11IP, PI4KB, NHLRC3, PARP6, ATXN2L,
CFAP44, RECQL5, NSUN5P1, POFUT2, KHDC4, ANAPC2, LUC7L, BAZ2A, SALL4, CLK2, C20orf96, MBD6, WDR11, ZNF559, CPSF1, CCNL2, BRD8, TRA2A, EOLA2-DT, ZNF135, ZNF140, SNX14, SLC4A5, ZNF207, GABPB2,
MGA, CREBZF, ZC3H11A, PABIR2, CMTR1, PHF8, ZFP62, PIGO, ERMARD, FHIP1B, HMGN1, GATAD1, MON2, ILF3, ZMYM6, GOLGA2P5, NPHP3, ZNF76, HSD17B3, EFCAB13, NUMA1, CRAMP1, COPS7B, LUC7L2, ZNF311,
HAUS5, RBM12B, CCDC66, TARDBP, GOLGB1, RANBP17, PAN3, XPO1, TRIM52, PTPRVP, MED23, STAG3L5P, SRRT, MAMDC2-AS1, CDRT4, TUBGCP6, ZNF83, DMAP1, OBSL1, RBBP4, DNAJC10, RSRP1, BBIP1, BAZ2B, NFRKB,
SLF2, FAM76B, PABPC1L, CCDC124, FAM111A, IFT74, ZNF345, NUP62CL, ZNF177, ZNF875, STUB1, RUSF1, GFOD3P, MKS1, SNRNP200, MSH5, DDX39B, WDR35, NPAP1, LMBR1L, SUGP2, HNRNPH3, ASXL1, LMLN, MBD1,
ZMYM3, DYNC2I2, SUPT5H, DPH7, ARGLU1, OGT, PHF1, FBF1, MMP15, CLHC1, FUBP1, CDC16, ZNF525, ZBTB26, EPM2AIP1, MTF2, WDR33, GPBP1L1, ZNF512, ZNF496, CDAN1, ZBED5, MAN2C1, PCED1A, EP400P1,
EDRF1, RBM19, CIRBP, TSC1, ZNF782, EWSR1, DNAH14, ERI2, KAT2A, SRSF1, CPAP, SPEF2, ZNF514, CFAP91, TASOR2, ZNF793, POMT2, MDM4, ARID4B, MTA1, SRRM1, CAD, NR6A1, MC1R, GPATCH2,
NEDD8, PHC1, ISYNA1, TMEM234, SON, SPATA20, ING5, KRIT1, SPG7, POP7, CHKA, IQCC, NUP160, MRNIP, C2orf92, ANKRD18A, ZMYM1, ANKHD1, MOK, PRPF8, TAF1C, RASA1, CCDC24, PPP6R3, POLG2
